Organism: Homo sapiens
Source: Rat Genome Database disease ontology annotations
Evidence codes: IAGP association of genotype and phenotype

Genes annotated directly (1):
- GC (GC vitamin D binding protein): susceptibility, IAGP PMID:24447085

Disease: Respiratory syncytial virus bronchiolitis
Bronchiolitis caused by infection with respiratory syncytial virus.
Identifier: DOID:9009420
Synonyms: RSV bronchiolitis
Parent terms: is a respiratory syncytial virus infectious disease; is a Viral Bronchiolitis
